# PHACE Association

Organism: Homo sapiens
Source: Rat Genome Database disease ontology annotations
Evidence codes: IAGP association of genotype and phenotype

Genes annotated directly (1):
- BRAF (B-Raf proto-oncogene, serine/threonine kinase): IAGP from ClinVar PMID:16523510

Identifier: DOID:9003806
Synonyms: PHACES association
Parent terms: is a coarctation of the aorta; is a Neurocutaneous Syndromes; is a Aortic Aneurysm, Giant Congenital; is a Eye Abnormalities
